Distal peripheral sensory neuropathy
Homo sapiens, Human Phenotype Ontology gene annotations

Peripheral sensory neuropathy affecting primarily distal sensation.

Identifier: HP:0007067
Synonyms: Peripheral sensory neuropathy, distal
Parent terms: is a Sensory neuropathy

Genes with this phenotype in their diseases (21):
- MT-ND6 (mitochondrially encoded NADH dehydrogenase 6): MELAS (ORPHA:550, occasional)
- MT-TF (mitochondrially encoded tRNA phenylalanine): MELAS (ORPHA:550, occasional)
- MT-TH (mitochondrially encoded tRNA histidine): MELAS (ORPHA:550, occasional)
- DKK1 (dickkopf Wnt signaling pathway inhibitor 1): Arnold-Chiari malformation type I (ORPHA:268882, frequent)
- MT-ND4 (mitochondrially encoded NADH dehydrogenase 4): MELAS (ORPHA:550, occasional)
- HADHA (hydroxyacyl-CoA dehydrogenase trifunctional multienzyme complex subunit alpha): Mitochondrial trifunctional protein deficiency (ORPHA:746, very rare)
- IBA57 (iron-sulfur cluster assembly factor IBA57): Autosomal recessive spastic paraplegia type 74 (ORPHA:468661, frequent)
- MT-TS2 (mitochondrially encoded tRNA serine 2 (AGU/C)): MELAS (ORPHA:550, occasional)
- MT-TL1 (mitochondrially encoded tRNA leucine 1 (UUA/G)): MELAS (ORPHA:550, occasional)
- MT-CO1 (mitochondrially encoded cytochrome c oxidase I): MELAS (ORPHA:550, occasional)
- MT-TW (mitochondrially encoded tRNA tryptophan): MELAS (ORPHA:550, occasional)
- MT-ND5 (mitochondrially encoded NADH dehydrogenase 5): MELAS (ORPHA:550, occasional)
- HADHB (hydroxyacyl-CoA dehydrogenase trifunctional multienzyme complex subunit beta): Mitochondrial trifunctional protein deficiency (ORPHA:746, very rare)
- MT-TS1 (mitochondrially encoded tRNA serine 1 (UCN)): MELAS (ORPHA:550, occasional)
- MT-CO2 (mitochondrially encoded cytochrome c oxidase II): MELAS (ORPHA:550, occasional)
- MT-CO3 (mitochondrially encoded cytochrome c oxidase III): MELAS (ORPHA:550, occasional)
- KIF1A (kinesin family member 1A): hereditary spastic paraplegia 30B (OMIM:620607, 1/3)
- MT-TQ (mitochondrially encoded tRNA glutamine): MELAS (ORPHA:550, occasional)
- GSN (gelsolin): AGel amyloidosis (ORPHA:85448, frequent)
- MT-ND1 (mitochondrially encoded NADH dehydrogenase 1): MELAS (ORPHA:550, occasional)
- SPG11 (SPG11 vesicle trafficking associated, spatacsin): hereditary spastic paraplegia 11 (OMIM:604360)
